Organism: Mus musculus
Source: CellMarker 2.0
Tissue: Intestinal crypt
Condition: normal

Marker genes (328):
- Rin3: single-cell sequencing (PMID 26287467)
- Txn1: single-cell sequencing (PMID 26287467)
- Cpt2: single-cell sequencing (PMID 26287467)
- Trpv6: single-cell sequencing (PMID 26287467)
- Trappc1: single-cell sequencing (PMID 26287467)
- Fxyd3: single-cell sequencing (PMID 26287467)
- Prdx1: single-cell sequencing (PMID 26287467)
- Ttyh3 (tweety family member 3): single-cell sequencing (PMID 26287467)
- Fbxo32: single-cell sequencing (PMID 26287467)
- Gpsm1: single-cell sequencing (PMID 26287467)
- Sorcs2: single-cell sequencing (PMID 26287467)
- Mtch1: single-cell sequencing (PMID 26287467)
- Rab15: single-cell sequencing (PMID 26287467)
- Pgm2l1: single-cell sequencing (PMID 26287467)
- Ckmt1: single-cell sequencing (PMID 26287467)
- Smarcd2: single-cell sequencing (PMID 26287467)
- Cnksr3: single-cell sequencing (PMID 26287467)
- BC048507: single-cell sequencing (PMID 26287467)
- Ang: single-cell sequencing (PMID 26287467)
- Lgals2: single-cell sequencing (PMID 26287467)
- Mpzl1: single-cell sequencing (PMID 26287467)
- Dmpk: single-cell sequencing (PMID 26287467)
- Pgk1: single-cell sequencing (PMID 26287467)
- Cd63: single-cell sequencing (PMID 26287467)
- Epb42: reported as Epb4.2; single-cell sequencing (PMID 26287467)
- Lfng: single-cell sequencing (PMID 26287467)
- Prap1: single-cell sequencing (PMID 26287467)
- Cldn15: single-cell sequencing (PMID 26287467)
- Gadd45g: single-cell sequencing (PMID 26287467)
- Cdk8: single-cell sequencing (PMID 26287467)
- Slc5a1: single-cell sequencing (PMID 26287467)
- Hbp1: single-cell sequencing (PMID 26287467)
- Neurog3: single-cell sequencing (PMID 26287467)
- Oat: single-cell sequencing (PMID 26287467)
- Marcksl1: single-cell sequencing (PMID 26287467)
- Sfi1: single-cell sequencing (PMID 26287467)
- Pdlim1 (PDZ and LIM domain 1 (elfin)): single-cell sequencing (PMID 26287467)
- Trit1: single-cell sequencing (PMID 26287467)
- Mex3b: single-cell sequencing (PMID 26287467)
- Mtif3: single-cell sequencing (PMID 26287467)
- Rnf167: single-cell sequencing (PMID 26287467)
- Dnajc18 (DnaJ heat shock protein family (Hsp40) member C18): single-cell sequencing (PMID 26287467)
- Pisd-ps1: single-cell sequencing (PMID 26287467)
- Tspan5: single-cell sequencing (PMID 26287467)
- Pigr: single-cell sequencing (PMID 26287467)
- Pde7a: single-cell sequencing (PMID 26287467)
- Guca2b: single-cell sequencing (PMID 26287467)
- Prom1 (prominin 1): single-cell sequencing (PMID 26287467)
- Arhgef28: single-cell sequencing (PMID 26287467)
- Insm1: single-cell sequencing (PMID 26287467)
- Gm15910: single-cell sequencing (PMID 26287467)
- Sp9: single-cell sequencing (PMID 26287467)
- Nono: single-cell sequencing (PMID 26287467)
- Map4k4: single-cell sequencing (PMID 26287467)
- Serf2 (small EDRK-rich factor 2): single-cell sequencing (PMID 26287467)
- Vezf1: single-cell sequencing (PMID 26287467)
- Gstm3: single-cell sequencing (PMID 26287467)
- Enpp3: single-cell sequencing (PMID 26287467)
- Ces2e: single-cell sequencing (PMID 26287467)
- Rpl37a: single-cell sequencing (PMID 26287467)
- Slc29a4: single-cell sequencing (PMID 26287467)
- Zswim6 (zinc finger SWIM-type containing 6): single-cell sequencing (PMID 26287467)
- Nelfb: single-cell sequencing (PMID 26287467)
- Tedc2 (tubulin epsilon and delta complex 2): reported as 1600002H07Rik; single-cell sequencing (PMID 26287467)
- Jun: single-cell sequencing (PMID 26287467)
- Chgb: single-cell sequencing (PMID 26287467)
- P4hb: single-cell sequencing (PMID 26287467)
- Cyp2c29: single-cell sequencing (PMID 26287467)
- Cdk2ap1 (cyclin dependent kinase 2 associated protein 1): single-cell sequencing (PMID 26287467)
- Fcgbp: single-cell sequencing (PMID 26287467)
- Rnf41: single-cell sequencing (PMID 26287467)
- Grpel2: single-cell sequencing (PMID 26287467)
- Steap2: single-cell sequencing (PMID 26287467)
- Zc3h18 (zinc finger CCCH-type containing 18): single-cell sequencing (PMID 26287467)
- Aplp1: single-cell sequencing (PMID 26287467)
- Crip1: single-cell sequencing (PMID 26287467)
- 2200002D01Rik: single-cell sequencing (PMID 26287467)
- Trp53i11: single-cell sequencing (PMID 26287467)
- Larp1: single-cell sequencing (PMID 26287467)
- H3f3b: single-cell sequencing (PMID 26287467)
- Ifitm2: single-cell sequencing (PMID 26287467)
- Cpne8: single-cell sequencing (PMID 26287467)
- Grn: single-cell sequencing (PMID 26287467)
- Anapc5 (anaphase-promoting complex subunit 5): single-cell sequencing (PMID 26287467)
- Akap9 (A kinase anchor protein 9): single-cell sequencing (PMID 26287467)
- Lpar6: single-cell sequencing (PMID 26287467)
- Dpysl2: single-cell sequencing (PMID 26287467)
- Gpi1: single-cell sequencing (PMID 26287467)
- Mia: single-cell sequencing (PMID 26287467)
- Pisd: single-cell sequencing (PMID 26287467)
- Mcfd2: single-cell sequencing (PMID 26287467)
- Tmem44: single-cell sequencing (PMID 26287467)
- Rhou: single-cell sequencing (PMID 26287467)
- Klc1: single-cell sequencing (PMID 26287467)
- Mttp: single-cell sequencing (PMID 26287467)
- Rnf6: single-cell sequencing (PMID 26287467)
- Hira: single-cell sequencing (PMID 26287467)
- Mgam (maltase-glucoamylase): single-cell sequencing (PMID 26287467)
- Glul: single-cell sequencing (PMID 26287467)
- Utrn (utrophin): single-cell sequencing (PMID 26287467)
- Tbc1d9: single-cell sequencing (PMID 26287467)
- Tcf3: single-cell sequencing (PMID 26287467)
- Top1: single-cell sequencing (PMID 26287467)
- Ranbp3: single-cell sequencing (PMID 26287467)
- Rnase1: single-cell sequencing (PMID 26287467)
- Snn: single-cell sequencing (PMID 26287467)
- Rbm22: single-cell sequencing (PMID 26287467)
- Osbpl5: single-cell sequencing (PMID 26287467)
- Gpat4: reported as Agpat6; single-cell sequencing (PMID 26287467)
- Hsd11b2: single-cell sequencing (PMID 26287467)
- Ddit4: single-cell sequencing (PMID 26287467)
- Iffo2: single-cell sequencing (PMID 26287467)
- Slc7a5 (solute carrier family 7 (cationic amino acid transporter, y+ system), member 5): single-cell sequencing (PMID 26287467)
- Arap1: single-cell sequencing (PMID 26287467)
- Pcyox1l (prenylcysteine oxidase 1 like): single-cell sequencing (PMID 26287467)
- Cdkal1: single-cell sequencing (PMID 26287467)
- Slc39a2: single-cell sequencing (PMID 26287467)
- Dpysl5: single-cell sequencing (PMID 26287467)
- Hunk: single-cell sequencing (PMID 26287467)
- Foxo6: single-cell sequencing (PMID 26287467)
- Jpt1: reported as Hn1; single-cell sequencing (PMID 26287467)
- Neo1: single-cell sequencing (PMID 26287467)
- Spink4: single-cell sequencing (PMID 26287467)
- Fabp2: single-cell sequencing (PMID 26287467)
- St18: single-cell sequencing (PMID 26287467)
- Zfp326: single-cell sequencing (PMID 26287467)
- Ldb1: single-cell sequencing (PMID 26287467)
- Ptma (prothymosin alpha): single-cell sequencing (PMID 26287467)
- Marcks: single-cell sequencing (PMID 26287467)
- Fth1: single-cell sequencing (PMID 26287467)
- Atp6v0e: single-cell sequencing (PMID 26287467)
- Tmem129: single-cell sequencing (PMID 26287467)
- Stra6l: reported as 1300002K09Rik; single-cell sequencing (PMID 26287467)
- Bccip: single-cell sequencing (PMID 26287467)
- Krt19: single-cell sequencing (PMID 26287467)
- Ddx24: single-cell sequencing (PMID 26287467)
- Gse1: single-cell sequencing (PMID 26287467)
- Gpd1: single-cell sequencing (PMID 26287467)
- Lzts2: single-cell sequencing (PMID 26287467)
- Atp1b1 (ATPase, Na+/K+ transporting, beta 1 polypeptide): single-cell sequencing (PMID 26287467)
- Ampd3 (adenosine monophosphate deaminase 3): single-cell sequencing (PMID 26287467)
- Ppib: single-cell sequencing (PMID 26287467)
- Apoa4: single-cell sequencing (PMID 26287467)
- Drg1: single-cell sequencing (PMID 26287467)
- Gpx1: single-cell sequencing (PMID 26287467)
- Rn45s: single-cell sequencing (PMID 26287467)
- Hepacam2: single-cell sequencing (PMID 26287467)
- Rfx3 (regulatory factor X, 3 (influences HLA class II expression)): single-cell sequencing (PMID 26287467)
- Tkt: single-cell sequencing (PMID 26287467)
- Rcor2: single-cell sequencing (PMID 26287467)
- Unc5b: single-cell sequencing (PMID 26287467)
- Ankrd12: single-cell sequencing (PMID 26287467)
- Fgd2: single-cell sequencing (PMID 26287467)
- Pard3b: single-cell sequencing (PMID 26287467)
- Fgd6: single-cell sequencing (PMID 26287467)
- Tceanc2: single-cell sequencing (PMID 26287467)
- Ube2b (ubiquitin-conjugating enzyme E2B): single-cell sequencing (PMID 26287467)
- Tecpr1 (tectonin beta-propeller repeat containing 1): single-cell sequencing (PMID 26287467)
- Rnase4: single-cell sequencing (PMID 26287467)
- Mrfap1: single-cell sequencing (PMID 26287467)
- Lsm14b: single-cell sequencing (PMID 26287467)
- Cbfa2t3: single-cell sequencing (PMID 26287467)
- Pkp1: single-cell sequencing (PMID 26287467)
- Pgam1: single-cell sequencing (PMID 26287467)
- Spg21: single-cell sequencing (PMID 26287467)
- Khk: single-cell sequencing (PMID 26287467)
- Cct4: single-cell sequencing (PMID 26287467)
- Psma3: single-cell sequencing (PMID 26287467)
- Ppp4r2: single-cell sequencing (PMID 26287467)
- Atp1a1: single-cell sequencing (PMID 26287467)
- Numbl: single-cell sequencing (PMID 26287467)
- Myt1: single-cell sequencing (PMID 26287467)
- Vps37c (vacuolar protein sorting 37C): single-cell sequencing (PMID 26287467)
- H3f3a: single-cell sequencing (PMID 26287467)
- Map2k1 (mitogen-activated protein kinase kinase 1): single-cell sequencing (PMID 26287467)
- Cdk5r1: single-cell sequencing (PMID 26287467)
- Ciao2b: reported as Fam96b; single-cell sequencing (PMID 26287467)
- Rabep1: single-cell sequencing (PMID 26287467)
- Gsto1: single-cell sequencing (PMID 26287467)
- Cep162: reported as 4922501C03Rik; single-cell sequencing (PMID 26287467)
- Slc29a1: single-cell sequencing (PMID 26287467)
- Reg4: single-cell sequencing (PMID 26287467)
- Ldha: single-cell sequencing (PMID 26287467)
- Arrdc3: single-cell sequencing (PMID 26287467)
- Sis: single-cell sequencing (PMID 26287467)
- Poc1a: single-cell sequencing (PMID 26287467)
- Hoxa5: single-cell sequencing (PMID 26287467)
- Spint2: single-cell sequencing (PMID 26287467)
- Hdac6: single-cell sequencing (PMID 26287467)
- Gsta4: single-cell sequencing (PMID 26287467)
- Ucp2: single-cell sequencing (PMID 26287467)
- Fbxw11 (F-box and WD-40 domain protein 11): single-cell sequencing (PMID 26287467)
- Ptprf: single-cell sequencing (PMID 26287467)
- Cracr2b: reported as Efcab4a; single-cell sequencing (PMID 26287467)
- Sf3a3: single-cell sequencing (PMID 26287467)
- Rbfox2: single-cell sequencing (PMID 26287467)
- Yme1l1: single-cell sequencing (PMID 26287467)
- R3hdm4: single-cell sequencing (PMID 26287467)
- Ube2v2: single-cell sequencing (PMID 26287467)
- Gnb2: single-cell sequencing (PMID 26287467)
- Selenok: reported as Selk; single-cell sequencing (PMID 26287467)
- Bzw1: single-cell sequencing (PMID 26287467)
- Krt7: single-cell sequencing (PMID 26287467)
- Selenok-ps1: reported as Gm12060; single-cell sequencing (PMID 26287467)
- Hnrnpa0: single-cell sequencing (PMID 26287467)
- Rnf114: single-cell sequencing (PMID 26287467)
- Plxnb1: single-cell sequencing (PMID 26287467)
- Gpx2: single-cell sequencing (PMID 26287467)
- Dynll1: single-cell sequencing (PMID 26287467)
- Smarca4: single-cell sequencing (PMID 26287467)
- Cyp2c65: single-cell sequencing (PMID 26287467)
- Nup88: single-cell sequencing (PMID 26287467)
- Clps (colipase, pancreatic): single-cell sequencing (PMID 26287467)
- Ift122: single-cell sequencing (PMID 26287467)
- Rap2b (RAP2B, member of RAS oncogene family): single-cell sequencing (PMID 26287467)
- Tead2: single-cell sequencing (PMID 26287467)
- Tecr: single-cell sequencing (PMID 26287467)
- Stxbp1: single-cell sequencing (PMID 26287467)
- Adh1: single-cell sequencing (PMID 26287467)
- Gsta1: single-cell sequencing (PMID 26287467)
- Ubb: single-cell sequencing (PMID 26287467)
- Rybp: single-cell sequencing (PMID 26287467)
- Qsox1: single-cell sequencing (PMID 26287467)
- Cdk4 (cyclin dependent kinase 4): single-cell sequencing (PMID 26287467)
- Gapdh (glyceraldehyde-3-phosphate dehydrogenase): single-cell sequencing (PMID 26287467)
- Mycl (Mycl proto-oncogene, bHLH transcription factor): reported as Mycl1; single-cell sequencing (PMID 26287467)
- S100a6: single-cell sequencing (PMID 26287467)
- Vasp: single-cell sequencing (PMID 26287467)
- Btbd17: single-cell sequencing (PMID 26287467)
- Cyp2b10: single-cell sequencing (PMID 26287467)
- Cyp4f14 (cytochrome P450, family 4, subfamily f, polypeptide 14): single-cell sequencing (PMID 26287467)
- Gm12070: single-cell sequencing (PMID 26287467)
- Tff3: single-cell sequencing (PMID 26287467)
- Ssh3: single-cell sequencing (PMID 26287467)
- Acap3: single-cell sequencing (PMID 26287467)
- Cox6b1: single-cell sequencing (PMID 26287467)
- Vwa5b2: single-cell sequencing (PMID 26287467)
- Hadh: single-cell sequencing (PMID 26287467)
- Mt2: single-cell sequencing (PMID 26287467)
- Shb: single-cell sequencing (PMID 26287467)
- Kdm1a: single-cell sequencing (PMID 26287467)
- Tuba1a (tubulin, alpha 1A): single-cell sequencing (PMID 26287467)
- Tgm5: single-cell sequencing (PMID 26287467)
- Gtf2i: single-cell sequencing (PMID 26287467)
- Usf2: single-cell sequencing (PMID 26287467)
- Fam222a: single-cell sequencing (PMID 26287467)
- Hyal2: single-cell sequencing (PMID 26287467)
- Fgd4: single-cell sequencing (PMID 26287467)
- Ppp1r14b: single-cell sequencing (PMID 26287467)
- Dbi: single-cell sequencing (PMID 26287467)
- Mfng: single-cell sequencing (PMID 26287467)
- H2-K1: single-cell sequencing (PMID 26287467)
- Cdc14b (CDC14 cell division cycle 14B): single-cell sequencing (PMID 26287467)
- 2610008E11Rik: single-cell sequencing (PMID 26287467)
- Papss2: single-cell sequencing (PMID 26287467)
- Ccl25: single-cell sequencing (PMID 26287467)
- Ptprs: single-cell sequencing (PMID 26287467)
- Caprin1 (cell cycle associated protein 1): single-cell sequencing (PMID 26287467)
- Fhip1b: reported as Fam160a2; single-cell sequencing (PMID 26287467)
- Apoa1: single-cell sequencing (PMID 26287467)
- Fbxo11: single-cell sequencing (PMID 26287467)
- 1700052K11Rik: single-cell sequencing (PMID 26287467)
- Cog1: single-cell sequencing (PMID 26287467)
- Arf1: single-cell sequencing (PMID 26287467)
- Bmpr1a: single-cell sequencing (PMID 26287467)
- Gtf2b (general transcription factor IIB): single-cell sequencing (PMID 26287467)
- Ddr1: single-cell sequencing (PMID 26287467)
- Tmem59: single-cell sequencing (PMID 26287467)
- Mta1 (metastasis associated 1): single-cell sequencing (PMID 26287467)
- Zfp113: single-cell sequencing (PMID 26287467)
- Immp1l: single-cell sequencing (PMID 26287467)
- Pradc1: single-cell sequencing (PMID 26287467)
- Prdx2: single-cell sequencing (PMID 26287467)
- H1f2: reported as Hist1h1c; single-cell sequencing (PMID 26287467)
- Clta: single-cell sequencing (PMID 26287467)
- Tubb2b: single-cell sequencing (PMID 26287467)
- Zfp428: single-cell sequencing (PMID 26287467)
- Aldob: single-cell sequencing (PMID 26287467)
- Btg2: single-cell sequencing (PMID 26287467)
- Bbx: single-cell sequencing (PMID 26287467)
- Prxl2a: reported as Fam213a; single-cell sequencing (PMID 26287467)
- Lrp5: single-cell sequencing (PMID 26287467)
- Gstm1: single-cell sequencing (PMID 26287467)
- Hectd4: reported as Gm15800; single-cell sequencing (PMID 26287467)
- Cyp2d26: single-cell sequencing (PMID 26287467)
- Trp53inp1: single-cell sequencing (PMID 26287467)
- Tmem176b: single-cell sequencing (PMID 26287467)
- Snd1: single-cell sequencing (PMID 26287467)
- Asf1a: single-cell sequencing (PMID 26287467)
- Hdac2: single-cell sequencing (PMID 26287467)
- Rbm10: single-cell sequencing (PMID 26287467)
- Reg1: single-cell sequencing (PMID 26287467)
- Rpl31: single-cell sequencing (PMID 26287467)
- Trib1: single-cell sequencing (PMID 26287467)
- Sh3bgrl3: single-cell sequencing (PMID 26287467)
- Ulk1: single-cell sequencing (PMID 26287467)
- Cdx2: single-cell sequencing (PMID 26287467)
- Syt13: single-cell sequencing (PMID 26287467)
- Tubb5: single-cell sequencing (PMID 26287467)
- B2m: single-cell sequencing (PMID 26287467)
- Drap1: single-cell sequencing (PMID 26287467)
- Tkfc: reported as Dak; single-cell sequencing (PMID 26287467)
- Tm4sf20: single-cell sequencing (PMID 26287467)
- Hes6: single-cell sequencing (PMID 26287467)
- Ppp2ca: single-cell sequencing (PMID 26287467)
- Lypd8l: reported as 2210407C18Rik; single-cell sequencing (PMID 26287467)
- Mtrnr2l7: single-cell sequencing (PMID 26287467)
- Cln6: single-cell sequencing (PMID 26287467)
- Slco4a1 (solute carrier organic anion transporter family, member 4a1): single-cell sequencing (PMID 26287467)
- 44622: single-cell sequencing (PMID 26287467)
- Gadd45a: single-cell sequencing (PMID 26287467)
- Txnip: single-cell sequencing (PMID 26287467)
- Ap1m2: single-cell sequencing (PMID 26287467)
- Alpi: single-cell sequencing (PMID 26287467)
- Atp5pd: single-cell sequencing (PMID 26287467)
- Dbn1: single-cell sequencing (PMID 26287467)
- Glis2: single-cell sequencing (PMID 26287467)
- Cnpy2: single-cell sequencing (PMID 26287467)
- Chd7: single-cell sequencing (PMID 26287467)
- Tead1: single-cell sequencing (PMID 26287467)
- Lypd8: single-cell sequencing (PMID 26287467)
- Zfp280d: single-cell sequencing (PMID 26287467)
- Hpcal1: single-cell sequencing (PMID 26287467)
- Ttyh2: single-cell sequencing (PMID 26287467)
- Rap1gap2: single-cell sequencing (PMID 26287467)
- Bri3: single-cell sequencing (PMID 26287467)
- Litaf: single-cell sequencing (PMID 26287467)
- Sox4 (SRY (sex determining region Y)-box 4): single-cell sequencing (PMID 26287467)

Cell type: Enteroendocrine precursor cell, Intestinal crypt
Papers: Single-cell messenger RNA sequencing reveals rare intestinal cell types. Nature 2015 (PMID 26287467)
